Organism: Xenopus laevis
Source: Gene Ontology annotations
Aspect: biological process
Evidence codes: IDA direct assay

Genes annotated directly (2):
- agtr1.L (angiotensin II receptor type 1 L homeolog): acts upstream of or within, IDA PMID:7688227
- agtr1.S (angiotensin II receptor type 1 S homeolog): acts upstream of or within, IDA PMID:8355665

GO term: phospholipase C-activating angiotensin-activated signaling pathway
A phospholipase C-activating G protein-coupled receptor signaling pathway initiated by angiotensin binding to its receptor on the surface of a target cell, and ending with the regulation of a downstream cellular process, e.g. transcription.
Identifier: GO:0086097
Synonyms: angiotensin-mediated signaling pathway via activation of phospholipase C; Gq-coupled angiotensin receptor signaling pathway; phospholipase C-activating angiotensin receptor signaling pathway; PLC-activating angiotensin receptor signaling pathway
Parent terms: is a phospholipase C-activating G protein-coupled receptor signaling pathway; is a angiotensin-activated signaling pathway
